# mmu-miR-675-5p

Organism: Mus musculus
Source: Enrichr library TargetScan microRNA 2017
Set type: predicted targets of a microRNA
Resource: http://www.targetscan.org/

Genes (418):
Abcb9, Abcc8, Acp1, Acvr1b, Adarb1, ADH1A, ADH1B, ADH1C, Adprs, Agap2, Agpat2, Ajap1, Ak2, Ak4, Akt1, Aldh2, Aldh3a2, Aldh8a1, Ank, Ank1, Ankrd52, Aoc3, Apobec4, Arfip2, Arhgap35,
Arhgap42, Arhgef7, Arid5b, Ark2c, Arl3, ARPC4-TTLL3, Arsb, Asb8, Atg7, Atxn7, Auts2, B3gat1, Babam1, Barhl2, Bcl7a, Bcl7b, Bicdl1, Bsn, Btbd17, Btbd18, Btla, C16ORF74, C16ORF87, C1ORF116, C1ORF174,
C1ORF226, C1ql1, C1ql4, C2cd5, C9ORF57, Cacna1i, Cacna2d2, Calm3, Caln1, Camkk1, Capn2, Capn9, Cav3, Cavin2, Cbfa2t3, Cc2d1b, Ccnd1, Cd276, Cd59a, Cdc6, Cdh13, Cdh5, Cdkn1a, Cdr2l, Cds2,
Celf2, Celf5, Cep350, Chmp4b, Chrna4, Chst12, Cilk1, Ckm, Cldn19, Clstn3, Clybl, Cmtm6, Cnot6l, Cog2, Col1a2, Crebrf, Ctxn1, Ctxn3, Cul4a, Cx3cl1, Cxadr, Cxcl14, Cxcr5, Cyp1a2, Daam2,
Dact3, Dclre1b, Dctn3, Ddr1, Dennd1b, Deptor, Desi2, Dgke, Dhcr7, Dhx15, Dlgap4, Dnajb12, Dnal4, Dnm2, Dnm3, Dpy19l1, Dpy19l3, Draxin, Dyrk1b, E2f6, Efnb2, Egr3, Eif4b, Elfn2, Elk4,
Epn3, Eps8l2, Erc1, Ercc4, Ezr, Fam20b, Fam234b, Fam53b, Fanca, Fasn, Fbxl18, Fkbp5, Flrt1, Flrt3, Foxc2, Foxd2, Foxe1, Frmd6, Fxyd2, FXYD6-FXYD2, Rufy3, Gadl1, Galntl5, Garin1b, Gask1a,
Gcnt1, Gipc3, Glt6d1, Gnaz, Gne, Gnl1, Gpat4, Gpcpd1, Gpi1, Gpr107, Gprin1, Gpt2, Grik3, Gse1, Habp2, Has2, Hcls1, Hdac9, HLA-DQB1, HLA-DQB2, Hmga1, Hnf1a, Hoxa3, Hoxb5, Hvcn1,
Ier5, Ift54, Il17ra, Il6st, Insyn2a, Ints7, Iqcj, Iqgap2, Irf2bp1, Itga10, Itga11, Itsn1, Kbtbd11, Kcnc4, Kcne1, Kcnj13, Kcnq5, Kif20b, Klc1, Klf12, Klf13, Klf3, Klhdc10, Kmt2d, Kmt5a,
KRTAP2-1, KRTAP2-2, Ky, Lamc1, Larp4, Leng8, Lep, Letmd1, Lgi3, Lmtk2, Lox, Lpin2, Lsg1, Magi2, Map3k13, Map7d1, Mapkapk2, Ebf3, Marchf3, Mepce, Mfn2, Mier2, Mmp20, Mras, Mvb12b,
Myh9, Mylk3, Mynn, Myo1e, Myod1, Mypn, Nav2, Ncam1, Ncan, Nckap5l, Nfix, Nicn1, Nkain1, NOTCH2NL, Npas2, Npepps, Nptxr, Nr3c1, Nt5c2, Nt5dc3, Nudcd3, Obsl1, Orai2, Osr2, Otp,
Oxsr1, P2rx6, P4ha1, Pa2g4, Pacsin1, Pak6, Pax7, Pcgf6, Pcsk9, Pdp1, Pdxk, Pdzd2, Pfkm, Phc3, Phospho1, Pias4, Pirt, Plcl2, Plekho2, Pls1, Plxnb2, Pmepa1, Pmp2, Pnma1, POLR2J3,
Ppargc1b, Ppme1, Ppp1r10, Ppp1r12b, Ppp1r12c, Ppp1r16b, Ppp2r5c, Mbp, Prima1, Psen1, Psmd13, Pgf, Ptk7, Ptpro, Ralgps2, Rap1gap, Rap1gap2, Rapgef2, Rbm15b, Rbm19, Rbms2, Rcbtb1, Rcc2, Reep2, Rflnb,
Rgl1, Rgs3, Rgsl1, Rimkla, Rnf146, Rnf185, Rnf187, Rnf38, Rora, Rprml, Rtl6, Runx1, S100pbp, Samd4, Scly, Septin5, Sez6l, Sfxn2, Sgms1, Sgms2, Sh3pxd2a, Shb, Shc3, Shf, Shisa5,
Shox2, Sik3, Simc1, Sipa1l3, Ski, Slc16a10, Slc24a3, Slc26a2, Slc27a4, Slc35f1, Slc5a1, Smarcc2, Smtnl1, Sncb, Snrk, Snx3, Sphk1, Spire1, Spn, Srarp, Srgap1, Srpk1, Srsf2, Ssr3, St3gal1,
St3gal2, St8sia3, Stam2, Stat1, Stau1, Strbp, Strn, Stx18, Stxbp4, Sycp2l, Syde2, Syt2, Tagln3, Tardbp, Tatdn2, Tbc1d22b, Tead1, Tex2, Thap2, Tlx3, Tmem119, Tmem150a, Tmem154, Tmem156, Tmem185b,
Tmem232, Tmem81, Tmod1, Tmprss5, Tnrc18, Traf3, Trappc10, Trim9, TRL-AAG2-3, Tsc1, Tspan5, Tssk6, Ttbk1, Ttll2, Ttyh3, Twsg1, Ubald2, Ubxn10, Uck2, Upf1, Ush1c, Usp10, Vgll4, Vsx2, Wbp1l,
Wdfy1, Wdr37, Yjefn3, Zbtb2, Zbtb38, Zbtb42, Zc3h3, Zfhx3, Zfp106, Zfp30, Zfp36l2, Zfp385a, Zfp507, Zfpm1, ZNF282, ZNF395, ZNF747, ZNF853
